Set: DCTN6
Species: Homo sapiens
Database: Harmonizome dataset Pathway Commons Protein-Protein Interactions
Description: dynactin 6. The protein encoded by this gene contains an RGD (Arg-Gly-Asp) motif in the N-terminal region, which confers adhesive properties to macromolecular proteins like fibronectin. It shares a high degree of sequence similarity with the mouse homolog, which has been suggested to play a role in mitochondrial biogenesis. The exact biological function of this gene is not known. [provided by RefSeq, Jul 2008] (NCBI Entrez Gene Database, 10671)
Link: http://www.ncbi.nlm.nih.gov/gene/10671
Set type: interacting protein
Association: protein-protein associations from low-throughput or high-throughput protein-protein interaction data
Measurement: association by data aggregation

Genes (33):
- CNOT12 (CCR4-NOT transcription complex subunit 12)
- OSBPL1A (oxysterol binding protein like 1A)
- PLK1 (polo like kinase 1)
- ACTR10 (actin related protein 10)
- CNOT1 (CCR4-NOT transcription complex subunit 1)
- CAPZA1 (capping actin protein of muscle Z-line subunit alpha 1)
- SNAP29 (synaptosome associated protein 29)
- PLEKHO2 (pleckstrin homology domain containing O2)
- CD2AP (CD2 associated protein)
- WASHC5 (WASH complex subunit 5)
- WASHC2A (WASH complex subunit 2A)
- ACTR1B (actin related protein 1B)
- CAPZA2 (capping actin protein of muscle Z-line subunit alpha 2)
- RPSA (ribosomal protein SA)
- WASHC4 (WASH complex subunit 4)
- DCTN3 (dynactin subunit 3)
- DCTN5 (dynactin subunit 5)
- DCTN4 (dynactin subunit 4)
- CDK1 (cyclin dependent kinase 1)
- RAB7A (RAB7A, member RAS oncogene family)
- WASHC2C (WASH complex subunit 2C)
- CARMIL1 (capping protein regulator and myosin 1 linker 1)
- NCOA3 (nuclear receptor coactivator 3)
- ACTR1A (actin related protein 1A)
- KIF23 (kinesin family member 23)
- UBC (ubiquitin C)
- DCTN1 (dynactin subunit 1)
- SPTBN2 (spectrin beta, non-erythrocytic 2)
- KLHL2 (kelch like family member 2)
- RILP (Rab interacting lysosomal protein)
- SHCBP1 (SHC binding and spindle associated 1)
- SH3KBP1 (SH3 domain containing kinase binding protein 1)
- APP (amyloid beta precursor protein)
